regulation of adenylate cyclase-activating G protein-coupled receptor signaling pathway
Gallus gallus, Gene Ontology annotations

Any process that modulates the frequency, rate or extent of an adenylate cyclase-activating G protein-coupled receptor signaling pathway.

Identifier: GO:0106070
Synonyms: regulation of adenylate cyclase-activating G-protein coupled receptor signaling pathway
Parent terms: is a regulation of G protein-coupled receptor signaling pathway
Regulates: regulates adenylate cyclase-activating G protein-coupled receptor signaling pathway
Child terms with annotated genes: positive regulation of adenylate cyclase-activating G protein-coupled receptor signaling pathway (2); negative regulation of adenylate cyclase-activating G protein-coupled receptor signaling pathway (5)
Aspect: biological process
Evidence codes: IEA electronic annotation

Genes annotated directly (1):
- RACK1 (receptor for activated C kinase 1): involved in, IEA

Further genes annotated to more specific terms (7):
NOS1, MGRN1, POMC, ASIP, ATP2B4, PDE4D, PDE3A
